# CARDIAC VALVULAR DYSPLASIA 2

Organism: Rattus norvegicus
Source: Rat Genome Database disease ontology annotations
Evidence codes: ISO sequence orthology

This disease is characterized primarily by congenital stenosis and insufficiency of the semilunar valves.

Genes annotated directly (1):
- Adamts19 (ADAM metallopeptidase with thrombospondin type 1 motif, 19): ISO from OMIM; ISO from ClinVar PMID:25741868

Identifier: DOID:9001576
Synonyms: CVDP2
Parent terms: is a Cardiac Valvular Dysplasia
